Organism: Homo sapiens
Source: ChEA3 tissue library, hematopoietic
Content: genes co-expressed with the factor in samples of this tissue

Co-expressed genes (300):
GAL, B4GALNT1, LRRC4B, SOHLH1, ARHGEF25, ROR2, UNC5B, TMEM198, TBX3, CTXN1, B4GALNT4, ADAMTS9, RP13-77O11.8, SSX15P, MAGEA9B, ADAMTS19, RGS5, L1CAM, NRCAM, HAPLN2, MEX3A, REEP6, CBS, LINGO1, NEFL,
CH17-140K24.5, TAGLN3, PCDHA12, HAND2, CTC-360G5.8, NES, PKP3, TUBB2B, NMNAT2, NOTUM, PHYHIPL, MAGEA2B, MARCHF11, HMGA1P1, FAM167A, COLGALT2, CNTFR, MAB21L1, SNAP91, HMX1, GPRIN1, CPLX2, FAM163B, PHOX2A, TRIM67,
HOXC5, KIF5C, STMN2, FLNC, RHOXF2, RP11-805F19.4, NEFM, RP11-622O11.5, LGR5, ELAVL4, MYCN, GAP43, MAP2, HRH3, YDJC, PCDHA11, CHRM2, ABCA3, ARHGAP39, MAB21L2, VIP, TMUB1, SLC18A3, SPRY4, INA,
PRPH, TH, DOK4, PHF21B, CDK5R2, CACNG7, SHC3, DDC, MAP1B, TFAP2B, SYNPO2, CLVS2, SCGN, GBX2, LONP1, GAGE2A, MAGEA12, TLX2, HOXC8, PCDHA8, GNAO1, GOLGA2P7, SPTBN2, SFRP1, VANGL2,
MAGEA6, FGF21, EML5, SCRT2, RBFOX2, PYCR1, C14orf132, FEV, VARS1, NSG2, MAGEA2, GULP1, FABP6, FOXL2, ST8SIA2, C1QL4, CHGA, SYN2, RP11-415I12.2, PLPPR5, TPBGL, RAC3, SYNGR3, GAGE2E, SCG3,
GPR50, ODAM, SCG2, PCDHB6, AC009014.3, TUB, SLC4A2, ANK2, TBX2, NKAIN1, AC009336.19, KISS1R, PHOX2B, KIF21A, CBARP, SLITRK6, HEPH, POPDC3, PRSS12, HOXD4, DPYSL4, TMEM54, SNAI1P1, PCDHB4, CCND1,
OPLAH, SRRM3, LRRTM1, TRAP1, PCGF2, CELF3, SCRT1, RCOR2, PTN, PFN2, DCX, RP11-834C11.12, SNCG, MTUS1, OLFM2, INSM2, CHST8, CELSR2, GAGE12F, GAGE12G, GRIA2, ARVCF, FAIM2, HOXC4, IGFBPL1,
ASNS, PRAME, KRT8, CHRNB2, VGF, SEPTIN5, TBX20, HOXD9, ATP1A3, IGSF9B, PLPPR4, CHAC1, HOXB9, KIAA0408, FGFR3, ALDH1A2, ITPKA, MAGEA4, OR5AO1P, DUSP13B, TEAD1, GNG4, SLC6A15, SNAP25, HCN2,
NACAD, MDK, KLK13, TMEM108, CDH24, RIMS4, CRABP2, NYAP1, MLLT11, UCHL1, KCNJ8, PDZD4, CNTN2, FERMT2, CEND1, RP11-746P2.3, UBE2S, CD164L2, CSAG1, AC012512.1, SSX1, GRIN2D, HOXC9, CSAG3, TCEAL7,
MAGEA3, XPR1, RASL11B, ERICH2, BCL2L12, CDC42EP1, RIMBP2, GAL3ST3, INSRR, PTMS, PCDHA2, AC023274.6, SP6, LSR, ASCL1, TWIST1, DQX1, SLC26A10P, TMEM247, NCS1, DLG5, SIX5, MEX3D, CSRNP3, UBE2SP2,
RP11-359E7.3, CCNO, RET, WI2-2221J1.1, LIN28B, KCNH2, CRMP1, CBLN1, DLX1, RP11-357K9.2, FAM222A, FSCN1, NMU, ELAVL3, VPS37D, FOXA3, MARK1, AFDN, UNC5C, MAGEC1, KCNC1, SLC25A1, KLC2, RANBP1, RFPL4B,
KLHL13, SPRR2D, SDF2L1, GAGE12C, GAGE12D, ISL1, PPFIA3, CTAG2, XKR7, PCDHAC2, CCDC116, VAX2, CIMAP1D, CICP23, JAG2, DAB2IP, SNTA1, SMAD9, TEAD2, DBN1, PTPRN, HOXD8, MIMS3P, CAMSAP2, TUBB3

Transcription factor: ETV4 (ETS variant transcription factor 4)
